Organism: Dictyostelium discoideum
Source: Gene Ontology annotations
Aspect: biological process
Evidence codes: IBA biological aspect of ancestor

Genes annotated directly (1):
- isy1 (ISY1-like protein): involved in, IBA

GO term: mRNA 3'-splice site recognition
Recognition of the intron 3'-splice site by components of the assembling U2- or U12-type spliceosome.
Identifier: GO:0000389
Synonyms: nuclear mRNA 3'-splice site recognition
Parent terms: is a mRNA splice site recognition
